B cell negative selection (GO:0002352)
Rattus norvegicus, miEAA, GO Annotations indirect mature

microRNAs (1):
rno-miR-29a-3p
